# autosomal recessive thrombophilia due to protein C deficiency

Organism: Rattus norvegicus
Source: Rat Genome Database disease ontology annotations
Evidence codes: ISO sequence orthology

A protein C deficiency characterized by typically early onset of venous thrombosis although in some cases it may have a milder, later onset that has material basis in homozygous or compound heterozygous mutation in the PROC gene on chromosome 2q14.3.

Genes annotated directly (2):
- Pc (pyruvate carboxylase): ISO from ClinVar PMID:12112657
- Proc (protein C, inactivator of coagulation factors Va and VIIIa): ISO from OMIM; ISO from ClinVar PMID:1301954

Identifier: DOID:0111904
Synonyms: hereditary thrombophilia due to protein C deficiency, autosomal recessive; PROC deficiency, autosomal recessive; protein C deficiency, autosomal recessive; THPH4
Parent terms: is a autosomal recessive disease; is a Congenital Thrombotic Disease, due to Protein C Deficiency
